# histone H3K9 deacetylase activity, hydrolytic mechanism

Organism: Candidozyma auris
Source: Gene Ontology annotations
Aspect: molecular function
Evidence codes: IEA electronic annotation

Catalysis of the reaction: histone H3 N6-acetyl-L-lysine (position 9) + H2O = histone H3 L-lysine (position 9) + acetate. This reaction represents the removal of an acetyl group from lysine at position 9 of the histone H3 protein.

Genes annotated directly (2):
- B9J08_002917: enables, IEA
- B9J08_004747: enables, IEA

Identifier: GO:0032129
Synonyms: histone deacetylase activity (H3-K9 specific); histone H3-K9 deacetylase activity
Parent terms: is a histone H3K deacetylase activity; is a histone deacetylase activity, hydrolytic mechanism
